# microtubule plus-end

Organism: Dictyostelium discoideum
Source: Gene Ontology annotations
Aspect: cellular component
Evidence codes: IBA biological aspect of ancestor; IDA direct assay

The growing (plus) end of a microtubule. In vitro, microtubules polymerize more quickly at the plus end than at the minus end. In vivo, microtubule growth occurs only at the plus end, and the plus end switches between periods of growth and shortening, a behavior known as dynamic instability.

Genes annotated directly (6):
- DDB_G0276805 (hypothetical protein): colocalizes with, IBA
- eb1 (microtubule-associated protein EB1): is active in, IBA
- kif11 (kinesin family member 11): located in, IDA (existence overlaps interphase) PMID:23333327
- mtaA (XMAP215 family protein): colocalizes with, IBA
- tacc1 (transforming acidic coiled-coil-containing protein): is active in, IDA (existence overlaps interphase) PMID:20658257
- tbcB (tubulin folding cofactor B): is active in, IBA

Identifier: GO:0035371
Synonyms: growing microtubule plus end; microtubule plus end
Parent terms: is a microtubule end
